GO term: membrane organization
Species: Mus musculus
Database: Gene Ontology annotations
Description: A process which results in the assembly, arrangement of constituent parts, or disassembly of a membrane. A membrane is a double layer of lipid molecules that encloses all cells, and, in eukaryotes, many organelles; may be a single or double lipid bilayer; also includes associated proteins.
Identifier: GO:0061024
Synonyms: cellular membrane organisation; cellular membrane organization; membrane organisation
Parent terms: is a cellular component organization
Child terms with annotated genes: postsynaptic membrane organization (35); phospholipid transfer to membrane (8); vesicle budding from membrane (86); nuclear envelope organization (57); mitochondrial membrane organization (61); plasma membrane organization (144); membrane invagination (63); membrane disassembly (12); membrane raft organization (27); protein transport within lipid bilayer (10); T-tubule organization (8); neuronal ion channel clustering (15); synaptic vesicle membrane organization (22); protein insertion into membrane (56); membrane fusion (146); midbody abscission (22); membrane assembly (59); nuclear membrane organization (39); membrane fission (32); endoplasmic reticulum membrane organization (17); regulation of membrane lipid distribution (79); presynaptic membrane organization (10); lysosomal membrane organization (18); membrane tubulation (10); membrane bending (4); trans-Golgi network membrane organization (2); intermembrane lipid transfer (48)
Aspect: biological process
Further genes annotated only to more specific terms: 716
Evidence codes: IBA biological aspect of ancestor; IDA direct assay; IEA electronic annotation; IMP mutant phenotype; ISO sequence orthology; ISS sequence or structural similarity; TAS traceable author statement

Genes annotated directly (29):
- Ccdc88a (coiled coil domain containing 88A): involved in, ISS; IEA; ISO
- Ap3b1 (adaptor-related protein complex 3, beta 1 subunit): acts upstream of or within, IMP PMID:11058094
- Lpcat2 (lysophosphatidylcholine acyltransferase 2): involved in, IDA PMID:17182612
- Sgca (sarcoglycan, alpha (dystrophin-associated glycoprotein)): acts upstream of or within, TAS PMID:12189167
- Selenon (selenoprotein N): acts upstream of or within, IMP PMID:32661288
- Dhcr24 (24-dehydrocholesterol reductase): acts upstream of or within, IMP (occurs in brain) PMID:16407971
- Agrn (agrin): involved in, IEA
- Sgcd (sarcoglycan, delta (dystrophin-associated glycoprotein)): acts upstream of or within, TAS PMID:12189167
- Cln3 (CLN3 lysosomal/endosomal transmembrane protein, battenin): acts upstream of or within, IMP (occurs in granule cell; occurs in cerebellum) PMID:15588329 | involved in, IEA
- Sgcb (sarcoglycan, beta (dystrophin-associated glycoprotein)): acts upstream of or within, TAS PMID:12189167
- Josd1 (Josephin domain containing 1): acts upstream of or within, IDA PMID:23625928
- Cibar1 (CBY1 interacting BAR domain containing 1): involved in, ISO
- Pmp2 (peripheral myelin protein 2): acts upstream of or within, IDA (occurs in brain) PMID:20334434 | involved in, IEA
- Cd2ap (CD2-associated protein): acts upstream of or within, IMP PMID:25968128
- Crb1 (crumbs family member 1, photoreceptor morphogenesis associated): acts upstream of or within, IMP (part of eye photoreceptor cell development) PMID:12915475; IMP (occurs in photoreceptor cell; occurs in retina) PMID:12915475
- Sgcg (sarcoglycan, gamma (dystrophin-associated glycoprotein)): acts upstream of or within, TAS PMID:12189167
- Baiap2l2 (BAI1-associated protein 2-like 2): involved in, IDA PMID:21743456
- Fchsd2 (FCH and double SH3 domains 2): involved in, IMP PMID:23761074; IBA
- Cnpy4 (canopy FGF signaling regulator 4): acts upstream of or within, IMP PMID:35504891
- Sgcz (sarcoglycan zeta): acts upstream of or within, TAS PMID:12189167
- Atg7 (autophagy related 7): acts upstream of or within, IMP (occurs in Purkinje cell; occurs in cerebellum) PMID:17726112
- Chp1 (calcineurin-like EF hand protein 1): involved in, ISS
- Gnpat (glyceronephosphate O-acyltransferase): acts upstream of or within, IMP PMID:12874108
- Mtss2 (MTSS I-BAR domain containing 2): acts upstream of or within, IDA PMID:18413296 | involved in, IBA
- Mbp (myelin basic protein): acts upstream of or within, IDA (occurs in brain) PMID:20334434 | involved in, IBA
- Fchsd1 (FCH and double SH3 domains 1): involved in, IMP PMID:23761074; IBA; IEA
- Dnajc13 (DnaJ heat shock protein family (Hsp40) member C13): acts upstream of or within, IMP PMID:31082451
- Hip1r (huntingtin interacting protein 1 related): involved in, IMP (results in morphogenesis of intracellular canaliculus; occurs in parietal cell; causally upstream of gastric acid secretion) PMID:18535670
- Snca (synuclein, alpha): acts upstream of or within, IMP PMID:14507911

Genes annotated directly: involved in, IBA (8):
Sh3gl1, Sh3glb1, Tmem33, Sar1b, Tor1aip2, Sh3glb2, Sh3gl3, Sar1a
